Disease: Facial dysmorphism-lens dislocation-anterior segment abnormalities-spontaneous filtering blebs syndrome
Species: Homo sapiens
Database: Orphanet rare diseases and associated genes
Description: Facial dysmorphism-lens dislocation-anterior segment abnormalities-spontaneous filtering blebs syndrome is a syndromic developmental defect of the eye characterized by dislocated or subluxated crystalline lenses, anterior segment abnormalities, and distinctive facial features such as flat cheeks and a prominent, beaked nose. Affected individuals may develop nontraumatic conjunctival cysts, also referred to as filtering blebs.
Identifier: ORPHA:412022
Parent terms: is a Syndromic ectopia lentis; is a Syndromic genetic ectopia lentis

Associated genes (1):
- ASPH (aspartate beta-hydroxylase): disease-causing germline mutation(s), PMID:24768550
